protein targeting to membrane
Candida albicans SC5314, Gene Ontology annotations

The process of directing proteins towards a membrane, usually using signals contained within the protein.

Identifier: GO:0006612
Synonyms: protein membrane targeting; protein-membrane targeting
Parent terms: is a protein targeting; is a establishment of protein localization to membrane
Child terms with annotated genes: cotranslational protein targeting to membrane (13); post-translational protein targeting to endoplasmic reticulum membrane (10)
Aspect: biological process
Evidence codes: IBA biological aspect of ancestor

Genes annotated directly: involved in, IBA (8):
CAALFM_C501170WA, EGD2, CAALFM_C103920CA, CAALFM_C306990WA, CAALFM_CR00870CA, CAALFM_C307170CA, CAALFM_C501440CA, CAALFM_C701480WA

Further genes annotated to more specific terms (18):
CAALFM_C101940CA, CAALFM_C109280WA, CAALFM_C306750WA, CAALFM_C306970WA, CAALFM_C403930CA, CAALFM_C404440WA, CAALFM_C602470WA, CAALFM_C703830CA, CAALFM_CR01490CA, KAR2, SEC61, SEC62, SEC63, SEC65, SGT2, SRP101, SRP54, SSH1
